# FKBP10

Organism: Homo sapiens
Source: miEAA, NPInter mature

microRNAs (32):
- hsa-miR-1249-3p
- hsa-miR-1251-5p
- hsa-miR-129-2-3p
- hsa-miR-129-5p
- hsa-miR-1291
- hsa-miR-134-5p
- hsa-miR-136-3p
- hsa-miR-149-3p
- hsa-miR-15b-5p
- hsa-miR-16-1-3p
- hsa-miR-195-3p
- hsa-miR-199b-5p
- hsa-miR-214-3p
- hsa-miR-3118
- hsa-miR-370-3p
- hsa-miR-378a-5p
- hsa-miR-378b
- hsa-miR-378c
- hsa-miR-378d
- hsa-miR-378e
- hsa-miR-378f
- hsa-miR-378h
- hsa-miR-378i
- hsa-miR-422a
- hsa-miR-424-5p
- hsa-miR-497-3p
- hsa-miR-503-3p
- hsa-miR-506-3p
- hsa-miR-6835-3p
- hsa-miR-6893-3p
- hsa-miR-760
- hsa-miR-761
